# Charcot-Marie-Tooth disease X-linked recessive 5

Organism: Homo sapiens
Source: GenCC gene-disease validity submissions

Genes (1):
- PRPS1 (phosphoribosyl pyrophosphate synthetase 1): supportive (x-linked, Orphanet) PMID:20301731; definitive (x-linked, G2P) PMID:8498830 PMID:17701896

Identifier: MONDO:0010699
